Organism: Mus musculus
Source: Enrichr library ChEA 2022
Set type: target genes near binding peaks of a transcription factor in ChIP experiments
Resource: https://maayanlab.cloud/chea3/

Genes (1533):
Aanat, Abca6, Dcc, Abcd3, Abcd4, Abcg1, Abcg2, Abhd11, Abhd2, Abl1, Acbd4, Acot1, Acp5, Acp6, Actc1, Actl6a, Actn4, Actrt2, Acvr1, Acvr1b, Acvr2a, Acyp1, Adam17, Adam19, Adam23,
Adam9, Adh7, Adipor1, Adipor2, Adk, Adnp, Adpgk, Adra1a, Adra1b, Adrb3, Aebp2, Aff1, Agpat2, Agpat4, Agtrap, Ahnak, Prg3, Aire, Ak2, Akap1, Aldh1a2, Aldh2, Aldh3a1, Alkbh7, Alkbh8,
Amacr, Amd1, Amotl2, Angptl1, Ankfy1, Ankrd11, Ankrd40, Ankrd55, Anln, Anp32a, Anxa11, Ap2m1, Ap3b1, Ap3b2, Ap3m1, Ap3m2, Apba2, Apbb1, Apoa2, Apobec1, Apobec2, Apoc1, Apoe, Appbp2, Aqp11,
Aqp3, Aqp9, Aqr, Arfgap3, Arhgap12, Arhgap17, Arhgap10, Arhgap21, Arhgef10l, Arid2, Arid3b, Arid5b, Arih2, Arl6, Arl6ip5, Armc10, Armcx1, Arnt, Arrdc5, Arsa, Arvcf, Asb4, Ascc2, Ascl1, Asns, Aspa,
Atcay, Atf1, Atf3, Atg10, Atoh1, Atp10a, Atp11a, Atp11b, Atp1a1, Atp1b1, Atp1b2, Atp1b3, Atp2b2, Atp8a1, Atp8b2, Atxn2, Aurka, Aurkc, Aven, Avpi1, B4galt1, B4galt6, Bace1, Bach1, Bach2,
Bag1, Baiap2l1, Banf1, Barhl1, Basp1, Bcar3, Bcat1, Bcat2, Bcl11a, Bcl2l14, Bcl3, Becn1, Birc6, Blnk, Bmi1, Bmp4, Bmpr1b, Bmx, Bphl, Bpnt1, Brca1, Brd4, Bst1, Bst2, Btrc,
Bub1, Bub3, Bzw1, Cabp4, Cacna2d1, Cacybp, Calca, Calm1, Calm2, Calr3, Camk2b, Capns1, Capzb, Casp3, Casq2, Cast, Casz1, Cbx1, Cbx5, Cbx7, Ccdc12, Ccdc77, Cckar, Ccl25, Ccnc,
Ccnd3, Ccne1, Ccne2, Ccr6, Ccr7, Cct8, Cd14, Cd2, Cd200r1, Cd38, Cd4, Cd47, Cd6, Cd9, Cdc23, Cdc42ep4, Cdca3, Cdh1, Cdh13, Cdh3, Cdh5, Cdh6, Cdk2ap1, Cdk5, Cdkn1b,
Cds1, Cdx1, Cdx2, Cdx4, Cdyl, Ceacam18, Cenpa, Cenpm, Cep55, Cep70, Cfh, Cflar, Cfp, Cga, Cgnl1, Chchd2, Chek2, Chml, Chmp1b, Chmp5, Chn2, Chst8, Cic, Cidea, Cimap1a,
Ckb, Clcn3, Clcn6, Cldn2, Cldn23, Cldn3, Cldn4, Clec4e, Clk1, Clk4, Cln6, Clpb, Clpp, Cltb, Clybl, Cmas, Cnga3, Cnn3, Cnot10, Coasy, Cobl, Coil, Col9a2, Commd3, Commd4,
Cops5, Copz2, Coq2, Coq5, Coro1b, Cox4i1, Cox5a, Cox7a1, Cox7b, Cplx1, Cripto, Crisp2, Crk, Crkl, Crlf1, Crtac1, Crtap, Crygc, Crygd, Cryzl1, Cs, Csn3, Csnk1e, Csnk2a1, Csnk2a2,
Cspg5, Csrp1, Cst3, Cstf1, Ctbp2, Gip, Ctdsp2, Ctnnal1, Ctsf, Cuedc2, Cul2, Cxcr4, Cyb561, Cyp11a1, Cyp1b1, Cysltr1, Dab2ip, Dapk1, Dapp1, Dbf4, Dbp, Dbt, Dclre1a, Dctn2, Ddc,
Ddit4, Ddit4l, Ddr1, Ddr2, Ddx17, Ddx54, Defb1, Det1, Dgcr2, Dgke, Dhdh, Dhrs3, Hrh2, Dhx35, Dido1, Dkk1, Dlc1, Dll1, Dll4, Crp, Dmd, Dmkn, Dmtf1, Dnajb6, Dnajb8,
Dnajc7, Dnase1, Dnmt3a, Dnmt3b, Dnmt3l, Dock5, Dock8, Dpagt1, Dpep3, Dph2, Dpp4, Dpp6, Dppa2, Dppa3, Dppa4, Dpysl4, Drc5, Drc8, Dscam, Dst, Dstn, Dtna, Dtwd2, Dusp1, Dusp14,
Dusp6, Ebf2, Edn1, Eed, Eef1a1, Eef2k, Efnb2, Efnb3, Egf, Ehf, Ehmt1, Ei24, Eid3, Eif1, Eif2ak3, Eif2d, Eif2s2, Eif4a2, Eif4b, Eif4ebp1, Elavl2, Elavl4, Elovl7, Emb, Enah,
Enc1, Eno1, Enoph1, Entpd1, Eomes, Epas1, Epc1, Epha1, Epha2, Ephb3, Ephx2, Epn2, Eps15, Eral1, Erf, Etv1, Etv2, Etv4, Etv6, Evx1, Evx2, Exosc6, Ext1, Eya1, Ezh1,
F10, F11r, F13b, F2rl1, Fabp3, Fabp9, Fads2, Fancc, Fbln1, Fbp1, Fbxl6, Fbxo15, Fbxo17, Fbxo22, Fbxo28, Fbxo31, Fbxo32, Fbxo9, Fdft1, Fen1, Fezf2, Fgd1, Fgf1, Fgf10, Fgf17,
Fgf21, Fgf4, Fgf5, Fgf6, Fgf8, Fgfbp1, Fgfr1, Fgfr2, Fgr, Fhit, Fignl1, Fkbp4, Fkbp5, Flrt3, Flt1, Fmn1, Fmnl1, Fn1, Fnbp1, Fndc1, Fndc3b, Folr2, Foxa2, Foxb1, Foxd1,
Foxd4, Foxp4, Frrs1, Fryl, Fscn1, Fundc1, Fut1, Fut9, Fzd2, Fzd5, Fzd7, Fzd8, G0s2, G3bp2, G6pc2, Gad1, Gad2, Gadd45a, Gadd45g, Gal3st1, Galnt1, Gapdh, Gas1, Gata3, Gbe1,
Gbp2b, Gbp4, Gbx2, Gclc, Gcnt2, Rgs16, Gdf3, Gemin7, Gfi1b, Gfra3, Ggps1, Ghrh, Gja1, Gjb3, Gjb4, Gjb5, Glb1, Gli2, Glod5, Glrx2, Glud1, Glul, Gmeb1, Gmppa, Gna13,
Gna14, Gnai2, Gnas, Gnat1, Gnat2, Gnpnat1, Gnrh1, Golga7, Golph3, Gpa33, Gpbp1, Gpc4, Gpc6, Gpd2, Gpr19, Gpr83, Gpr84, Gprc5b, Gpx1, Gramd1a, Grap2, Grb2, Grik3, Grtp1, Gsg1,
Gsta2, Gsta3, Gsta4, Gstp1, Gstt2, Gtpbp4, Gtse1, Guca2a, Gsr, Gzf1, Has1, Has3, Hax1, Hbs1l, Hck, Hdac6, Hdgf, Heg1, Hells, Herc4, Hes1, Hes3, Hesx1, Hexa, Hexb,
Hhip, Hibadh, Hic2, Hint1, Hip1r, Hivep3, Hk1, Hmg20b, Hmgb1, Hmgb3, Hmgcr, Hmmr, Hmx2, Hoxa1, Hoxb1, Hoxb13, Hoxb3, Hoxb6, Hoxb7, Hoxc13, Hoxd11, Hoxd12, Hoxd13, Hoxd3, Hps3,
Hs3st3b1, Hs6st1, Hs6st2, Hsd11b1, Hsdl2, Hsf2, Hsp90aa1, Hspa2, Htr1d, Htr3b, Htr7, Huwe1, Hvcn1, Hyal1, Hyal2, Iapp, Icmt, Id1, Id2, Idua, Ier2, Ier5l, Ifit1, Ifitm1, Ifitm2,
Ifitm5, Ifnar1, Ifrd2, Igf1, Igf2, Igfbp2, Il2, Il2rg, Il6st, Immt, Inha, Inpp5d, Inppl1, Rif1, Invs, Iqgap1, Ireb2, Irf1, Irx2, Irx4, Irx5, Isg15, Isg20, Isx, Itga6,
Itgav, Itgb3, Itgb5, Itgb6, Itk, Itpr1, Itsn1, Izumo1, Jag1, Jak3, Jam2, Jarid2, Kcmf1, Kcna2, Kcna7, Kcng4, Kcnip2, Kcnip4, Kcnj16, Kcnj6, Kcnj8, Kcnj9, Kcnk1, Kcnk5, Kcnmb2,
Kcnq2, Kctd2, Kctd4, Kctd6, Khdrbs3, Khsrp, Kif11, Kif13b, Kif21a, Kif3a, Kif5a, Kifc1, Kifc3, Kirrel3, Kit, Klf12, Klf2, Klf3, Klf9, Klhl13, Klhl2, Klhl5, Kpnb1, Krt1, Krt17,
Krt8, Krtdap, Ksr1, Lag3, Lama1, Lama5, Lamc2, Lamc3, Lap3, Larp7, Lasp1, Lats2, Ldb1, Ldha, Ldhb, Ldhc, Ldhd, Lef1, Lefty1, Letmd1, Lfng, Lgals9, Lgi1, Lhx3, Lima1,
Lix1, Lmbrd1, Lmo4, Lmx1b, Loxl4, Lrat, Lrig1, Lrp2, Lrp6, Lrpap1, Lrrc15, Lrrc2, Lrrc28, Lrrc34, Lrrc9, Lrrn2, Lsm2, Lta, Ltb, Ltc4s, Ly6e, Ly6g6c, Ly6h, Ly75, Ly96,
Lypla1, Lyrm1, Lyrm7, Lysmd3, M6pr, Mad1l1, Mafb, Magoh, Man2a1, Map1lc3b, Map3k3, Map3k5, Map3k7, Map4k4, Ebf3, Mas1, Matn3, Max, Mb, Mboat2, Mbtps1, Mc1r, Mc5r, Mcf2l, Mcl1,
Mcts1, Mdfi, Mdfic, Mdga1, Mdm2, Mdm4, Mecp2, Med12, Mef2c, Mef2d, Meis1, Mfap5, Mgat3, Mgat4c, Mib2, Mknk1, Mkrn1, Mllt10, Mlx, Mmp11, Mme, Mmp20, Moap1, Mobp, Mocos,
Mog, Mogat1, Morc1, Mov10, Mpdu1, Mpnd, Mras, Mrfap1, Mrpl37, Mrpl38, Mrpl4, Mrpl51, Mrps10, Mrps12, Mrps23, Mrps24, Mrps31, Ms4a10, Msgn1, Msh2, Msh6, Msln, Msmb, Msx1, Msx2,
Mta2, Mtf2, Mthfr, Mtm1, Mtmr3, Mxd3, Mybl1, Mybl2, Mycn, Myh9, Myo5a, Myo7a, Myt1, Nanog, Nanp, Nbr1, Ncam1, Ncf2, Nck2, Ncoa4, Ncor1, Ncor2, Nde1, Drg1, Ndst1,
Ndufb4, Ndufv1, Ndufv2, Nedd4, Nefl, Nes, Neurod1, Neurod2, Neurog1, Neurog2, Neurog3, Nf2, Nfam1, Nfat5, Nfatc2ip, Nfe2l1, Nrf1, Nfe2l2, Nfib, Nfkbia, Nhlrc2, Nicn1, Nid2, Ninj1, Nip7, Nit2,
Nkiras2, Nkx1-2, Nkx2-2, Nkx6-2, Nme1, Nnmt, Nodal, Myc, Nol9, Nolc1, Notch1, Notch4, Npc1, Npepps, Nphs1, Npm3, Nqo1, Nr0b1, Nr1i3, Nr2e1, Tec, Nr5a2, Nr6a1, Nrp2, Nsf,
Nsmaf, Nt5e, Ntn1, Ntrk2, Nubpl, Nudcd2, Nudt1, Nudt13, Nudt21, Nudt3, Nudt5, Nufip2, Nxph1, Nxt1, Oaz2, Olig2, Onecut1, Opn3, Id3, Osbp2, Osbpl1a, Osbpl3, Ostf1, Otop1, Otud4,
Otx2, Padi4, Pafah1b1, Paip2, Pak4, Pam, Pard6a, Parp1, Parp9, Patz1, Pax6, Pbk, Pbx1, Pcbd2, Pccb, Pcf11, Pcgf6, Pcnt, Pcsk1n, Pctp, Pdcd1lg2, Pdcd7, Pdcl2, Pde1a, Pde1b,
Pde4a, Pde7a, Pdgfa, Pdgfc, Pdgfra, Pdgfrl, Pdha1, Pdia6, Pdlim1, Pdlim3, Pdpk1, Pdpn, Pdss1, Pdyn, Pdzk1, Pecam1, Pef1, Pepf, Per3, Pfdn1, Pfkp, Ggt1, Pgls, Phactr3, Phc1,
Phox2b, Phtf2, Pik3cd, Pim1, Pim2, Pink1, Pip5k1c, Pipox, Pir, Pitpnc1, Pitx2, Pkd2l2, Pkia, Pknox1, Pla2g10, Pla2g1b, Plcb3, Plcd3, Plce1, Plek2, Plekha4, Plekhf2, Plk3, Plod1, Plp1,
Plscr1, Pltp, Plxna2, Pmaip1, Pml, Pmpcb, Pnp, Podxl, Pole, Rpa2, Polr2e, Polr3gl, Pomp, Popdc3, Porcn, Pou2f1, Pou2f3, Pou4f3, Pou5f1, Ppef2, Ppic, Ppih, Ppp1r14a, Ppp1r14b, Ppp1r14d,
Ppp1r1a, Ppp2r2b, Ppp2r2d, Ppp3ca, Ppp3r1, Ppt1, Prap1, Prdx1, Prdx4, Prdx6, Prep, Mbp, Prkag1, Prkar2a, Prkci, Pkd2, Prkg2, Rax, Prmt3, Prom1, Prpf19, Prps1, Prr13, Prr3, Prss23,
Prss8, Psen2, Psmd5, Psmd7, Psors1c2, Pspn, Ptch1, Ptger2, Ptges3, Ptgfrn, Ptgis, Ptgs1, Ptpn13, Ptpn18, Ptpn2, Ptpn22, Ptpre, Ptprg, Ptprs, Ptprt, Ptprz1, Pum1, Pvr, Pxdn, Pmp22, Pxmp2,
Qrich1, Rab12, Rab20, Rab24, Rab38, Rab4a, Rab4b, Rab5b, Rab5c, Rabgap1l, Rabgef1, Rac1, Rac2, Rad21, Rai1, Rai14, Ralb, Ralbp1, Ralgds, Ralgps2, Raly, Ranbp1, Rap2a, Rapgef2, Rarg,
Rasgrp1, Rasip1, Rasl11b, Rb1, Rbm14, Rbm4, Rbms2, Rbpms2, Rcn1, Rdx, Reep3, Reg3g, Rere, Rest, Rev3l, Rfc5, Rffl, Rfng, Rfx1, Rfx2, Rfx4, Rfx5, Rgmb, Rgs12, Rgs6,
Rhd, Rhoa, Rhob, Rhof, Rhou, Rhpn2, Rnaseh2b, Rnd3, Rnf10, Rnf125, Rnf13, Rnf135, Rnf138, Rnf32, Robo1, Ror1, Rpap1, Rpe, Rpl21, Rpl23, Rpl37a, Rpp21, Rprm, Rps10, Rps13,
Rps14, Rps19, Rps21, Rps23, Rps26, Rps29, Rps3a1, Rps6ka5, Rps8, Rragd, Rreb1, Rtn3, Rtn4, Rtp4, Rxra, Rxrg, Rybp, S100a1, S100a10, S100a13, S100g, Saa1, Saa4, Sacs, Sall1,
Sall3, Samm50, Sap30, Sap30bp, Sars2, Sash1, Sat1, Satb1, Saxo6, Scamp2, Scamp5, Scarb2, Scgb1a1, Scgb3a1, Schip1, Scn1a, Scn2b, Scn5a, Scnm1, Scube2, Scyl1, Sdc2, Sdc4, Sdf2, Sdhb,
Sdhc, Sec14l1, Sec61g, Sema3e, Sema3f, Sema4b, Sema5b, Sema6a, Sema6c, Senp2, Spic, Sertad2, Set, Sez6, Sf3b5, Sfmbt1, Sfn, Sfrp1, Sfrp4, Sftpd, Sfxn1, Sgcd, Sgce, Sgms2, Spp1,
Sh3bgrl3, Sh3gl2, Sh3kbp1, Sh3rf1, Shoc2, Shroom3, Sin3a, Sirpa, Six3, Skil, Skp2, Slc12a2, Slc12a4, Slc12a7, Slc13a2, Slc14a2, Slc15a1, Slc15a3, Slc16a2, Slc1a3, Slc25a1, Slc25a13, Slc25a20, Slc25a23, Slc25a26,
Slc25a4, Slc27a2, Slc27a3, Slc29a1, Slc2a1, Slc2a3, Slc30a1, Slc30a3, Slc35f2, Slc37a2, Slc38a4, Slc3a2, Slc43a1, Slc44a4, Slc4a2, Slc5a1, Slc6a6, Slc7a3, Slc7a7, Slc9a8, Slco2a1, Slit2, Smad7, Smarca2, Smarcad1,
Smarcal1, Smarcc2, Smpd1, Sms, Smtnl1, Smyd3, Snai1, Snai3, Snapc3, Snrpa, Snrpn, Snx10, Snx11, Snx16, Snx5, Socs3, Sod2, Son, Sorbs1, Sox11, Sox13, Sox15, Sox2, Sox4, Sox7,
Sp1, Sp3, Spag6, Sparcl1, Spata3, Spats1, Spc24, Spdef, Spef1, Spin1, Spint1, Spint4, Spire1, Sppl3, Spry2, Spry4, Spryd4, Spsb2, Src, Srms, Srrm2, Ssr2, St14, St3gal4, St6gal1,
St8sia1, Stag1, Stam, Stambpl1, Stat1, Stat4, Steap2, Stk35, Stk39, Stk40, Stmn1, Stmn2, Stoml1, Stx3, Sugt1, Sulf2, Sult1a1, Sumo1, Sumo3, Supt6, Susd2, Syncrip, Synj2, Synj2bp, Sypl2,
Syt3, Tacc2, Tal2, Tbc1d1, Tbc1d10b, Tbc1d13, Tbc1d9, Tbl1x, Tbx3, Tbx4, Tbxas1, Tcap, Tcea1, Tcea3, Tcerg1, Tcf20, Tcf3, Tcf4, Tcf7l2, Tcp11, Tdg, Tead1, Tead3, Tead4, Tecta,
Tex2, Tex264, Tfdp1, Tgfa, Tgfbi, Tgfbr3, Tgm1, Tgm2, Tgoln2, Thap2, Thbs2, Them4, Thumpd3, Timm10, Timp1, Tjp3, Tle3, Tle4, Tlx1, Tm2d2, Tm7sf3, Tmbim1, Tmed1, Tmem109, Tmem135,
Tmem140, Tmem165, Tmem19, Tmem39a, Tmem70, Tmem87b, Tmod3, Tmprss5, Tmsb10, Tmsb4x, Tnf, Tnfaip8l2, Tnfrsf10b, Tnfrsf13c, Tnfrsf18, Tnfrsf19, Tnfrsf1b, Tnfsf12, Tnip1, Tnk2, Tom1, Tomm34, Tomm40, Top2a, Top3a,
Top3b, Tor3a, Tpd52, Tpm1, Tpm3, Tprkb, TPTE2, Trak1, Trh, Trim13, Trim2, Trim26, Trim36, Trim62, Trip6, Trit1, Trpm1, Tspan15, Tspan17, Tspan32, Ttc23, Ttc9b, Ttf1, Ttn, Ttyh1,
Tuba1a, Tuba4a, Tubb2b, Tubb3, Tulp2, Twf2, Twsg1, Txnrd1, Tyro3, Uaca, Ubap2, Ubd, Ube2d3, Ube2e1, Ube2s, Ube2v2, Ubl3, Ubl7, Ucp2, Ufm1, Ugcg, Uhrf1, Ulk1, Upp1, Upp2,
Uqcrh, Urm1, Ush1g, Usp46, Usp5, Utf1, Utrn, Uxs1, Vapa, Vars2, Vav3, Vbp1, Vcpip1, Vdac1, Vdac3, Vegfc, Vezf1, Vill, Vim, Vit, Vkorc1, Vpreb1a, Vpreb3, Vps36, Blm,
Vrk1, Wdr1, Wdr27, Wdr55, Wdr82, Wee1, Wif1, Wnt5a, Wnt7b, Wnt8a, Wrnip1, Wsb2, Wtap, Xpa, Xrcc5, Xrn2, Yars2, Ybx1, Yes1, Ypel2, Ywhab, Ywhag, Ywhaq, Zbp1, Zbtb17,
Zbtb20, Zbtb32, Zbtb4, Zc3h11a, Zc3hav1, Zcchc10, Zcchc8, Zcchc9, Zcrb1, Zdhhc21, Zdhhc8, Zfand1, Zfand5, Zfp1, Zfp36l1, Zfp36l2, Zfp42, Zfp57, Zfr, Zic2, Zic3, Zic4, Zic5, Zkscan1, Zmat5,
Zmym1, Zp3, Sp2, Zswim1, Zw10

Set: NANOG 18692474 ChIP-Seq MEFs Mouse
Study: PMID:18692474
